Organism: Homo sapiens
Source: UniBind robust binding sites (part 5 of 7)
Method: ChIP-seq peaks with a well-placed motif match, within 1000 bases of a transcription start site; from most of the collection's experiments

Genes with a site, most supported first, continued:
GPI, PDCD2L, RN7SL154P, UBA2, LOC124904695, WTIP, ZNF302, ENSG00000279329, ZNF599, ENSG00000269037, LINC00904, ZNF30, ENSG00000270876, SCN1B, HPN, LOC124904701, FXYD3, LGI4, FXYD7, FAM187B2P, LSR, AC002128.1, USF2, ENSG00000289845, U62631.1,
FFAR2, DMKN, GAPDHS, ETV2, COX6B1, UPK1A, ZBTB32, KMT2B, IGFLR1, U2AF1L4, ENSG00000188223, PSENEN, ENSG00000267120, HSPB6, PROSER3, KIRREL2, APLP1, LRFN3, SDHAF1, WDR62, TBCB, POLR2I, CAPNS1, COX7A1, ZNF146,
ZNF565, LINC00665, ZFP14, AC092296.4, ZFP82, ENSG00000267142, CTBP2P7, ZNF260, AC092295.1, ZNF529, ZNF529-AS1, ZNF382, ZNF461, AC074138.1, ZNF567, ENSG00000225975, ZNF790-AS1, ZNF790, ZNF345, ENSG00000291239, ZNF568, LINC01535, AC016590.1, ZNF875, ZNF527,
ENSG00000279936, ZNF570, ZNF569, AC022148.1, ZNF571-AS1, ZNF540, ZNF571, ZFP30, ZNF607, ENSG00000267552, ZNF573, ENSG00000291089, SIPA1L3, WDR87, AC011479.3, DPF1, PPP1R14A, SPINT2, ENSG00000267748, PSMD8, TSLIG3C, RASGRP4, RYR1, MAP4K1-AS1, MAP4K1,
EIF3K, ACTN4, ENSG00000267375, AC022144.1, CAPN12, LGALS4, AC104534.1, ECH1, ENSG00000268083, AC008982.2, HNRNPL, RINL, CCER2, SARS2, MRPS12, PAK4, ENSG00000269172, SYCN, ENSG00000268510, ENSG00000213926, IFNL1, GMFG, ENSG00000290031, AC011445.2, ENSG00000288919,
ZFP36, MIR4530, PLEKHG2, TIMM50, DLL3, SELENOV, ENSG00000288770, MIR6719, DYRK1B, FBL, PSMC4, ZNF780B, MAP3K10, TTC9B, AC118344.1, MIR641, AKT2, ENSG00000279759, SERTAD1, AC010271.2, SPTBN4, LTBP4, NUMBL, ITPKC, SNRPA,
ACTMAP, EGLN2, CYP2T1P, AC008537.2, ENSG00000224476, CYP2S1, RN7SL34P, CCDC97, LOC105372401, TGFB1, AC011462.4, ENSG00000255730, EXOSC5, BCKDHA, AC011462.2, B3GNT8, DMAC2, DNAJC19P2, LOC112268252, RPS19, MIR6797, ERFL, RABAC1, ENSG00000289115, POU2F2,
ENSG00000254887, MIR4323, DEDD2, ZNF526, GSK3A, ENSG00000279539, ERF, ENSG00000268643, CIC, PRR19, PAFAH1B3, TMEM145, MEGF8, ENSG00000213904, AC011497.1, CEACAM1, TEX101, PHLDB3, ZNF575, XRCC1, PINLYP, L34079.3, ZNF576, IRGQ, SRRM5,
ZNF428, CADM4, PLAUR, IRGC, SMG9, LYPD5, ZNF283, AC006213.7, ZNF45, ZNF155, ZNF224, ZNF225-AS1, ZNF225, ENSG00000289428, ZNF234, ZNF227, ZNF235, ENSG00000267188, ZNF229, CEACAM22P, CEACAM16, ENSG00000252200, BCL3, MIR8085, CBLC,
BCAM, APOE, ENSG00000224916, APOC4, CLPTM1, RELB, CLASRP, PPP1R37, ENSG00000267348, AC005757.1, NKPD1, TRAPPC6A, BLOC1S3, EXOC3L2, MARK4, ENSG00000242675, PPP1R13L, POLR1G, ERCC1, RTN2, PPM1N, OPA3, MIR330, EML2-AS1, SNRPD2,
FBXO46, ENSG00000267395, SIX5, DMWD, RSPH6A, IRF2BP1, NOVA2, ENSG00000268401, IGFL4, AC007785.1, HIF3A, AC007193.2, AC007193.1, ENSG00000291298, ENSG00000269151, PNMA8C, PNMA8A, PPP5D1P, AC011484.1, PNMA8B, AC093503.2, DACT3, PRKD2, AC008635.1, STRN4,
ENSG00000269014, AP2S1, ARHGAP35, SAE1, MIR3190, MIR3191, BBC3, CCDC9, AC008532.1, C5AR2, MEIS3, AC073548.2, KPTN, ENSG00000268061, NAPA, ZNF541, AC010519.1, ENSG00000269806, EHD2, RPL23AP80, ENSG00000271150, CRX, PLA2G4C, AC011466.3, ENSG00000269321,
AC011466.1, EMP3, SYNGR4, KDELR1, GRIN2D, KCNJ14, SULT2B1, AC008403.3, SPACA4, SPHK2, AC022154.1, CA11, FUT2, RASIP1, IZUMO1, LOC105372432, BCAT2, HSD17B14, PLEKHA4, PPP1R15A, TULP2, NUCB1, NUCB1-AS1, BAX, SAXO3,
ENSG00000268669, ENSG00000269706, CGB7, ENSG00000283251, KCNA7, SNRNP70, LIN7B, PPFIA3, C19orf73, ENSG00000235555, SLC6A16, AC011450.1, KASH5, LOC101928295, PIH1D1, ALDH16A1, FLT3LG, ENSG00000273189, RPL13A, MIR150, FCGRT, RRAS, BCL2L12, IRF3, PRMT1,
MIR5088, TSKS, AP2A1, MIR6799, LOC105372435, AC018766.1, PNKP, NUP62, VRK3, ZNF473, ZNF473CR, ZNF473-AS1, ENSG00000269540, MYH14, AC008655.1, KCNC3, NAPSB, NR1H2, POLD1, GARIN5A, EMC10, ENSG00000289950, JOSD2, C19orf81, SHANK1,
GPR32, SMIM47, SNORD88A, SNORD88C, C19orf48P, ENSG00000284711, KLK1, KLK15, LOC105372441, KLK4, KLK6, AC011483.1, KLK7, KLK10, KLK11, KLK13, CTU1, SIGLEC7, SIGLECL1, CLDND2, ENSG00000269403, NKG7, LIM2, C19orf84, NIFKP6,
SIGLEC10, ENSG00000268711, ENSG00000269181, SIGLEC8, ENSG00000269580, SIGLEC6, ENSG00000269388, SIGLEC5, SPACA6, MIRLET7E, MIR99B, MIR125A, HAS1, ZNF577, ZNF649-AS1, ZNF649, ZNF613, ZNF350, ZNF432, AC011468.5, ZNF841, ENSG00000270248, MIR6801, ZNF766, ZNF480,
AC010320.3, ZNF610, AC010320.4, ZNF880, ZNF578, AC010332.3, ENSG00000242255, ZNF701, AC022150.2, LOC137778871, ZNF611, ZNF600, ENSG00000283695, ZNF320, ZNF888, ENSG00000269646, ZNF816, ZNF816-ZNF321P, ENSG00000268282, ZNF415, ZNF347, ENSG00000291131, BIRC8, ZNF845, ZNF765,
ENSG00000239912, ZNF761, TPM3P9, ZNF813, ZNF331, LOC284379, ENSG00000269842, RNU6-698P, MIR512-2, MIR515-2, MIR519D, MIR521-2, HMGN1P32, RNU6-165P, NLRP12, ENSG00000228323, ENSG00000232220, PRKCG, CACNG6, OSCAR, NDUFA3, PRPF31, TFPT, ENSG00000237017, CNOT3,
MBOAT7, TSEN34, LILRB3, AC245052.7, ENSG00000235081, RNU6-1307P, ENSG00000275210, LAIR1, TTYH1, AC245884.8, LENG8, LENG8-AS1, CDC42EP5, ENSG00000235181, ENSG00000224730, ENSG00000186152, FCAR, NLRP7, ENSG00000243494, PPP1R12C, AC010327.8, ENSG00000267507, TNNI3, DNAAF3, LOC124904795,
SYT5, TMEM86B, ENSG00000276570, MIR6803, PPP6R1, HSPBP1, BRSK1, TMEM150B, IL11, TMEM190, MIR6805, ISOC2, ENSG00000279063, NAT14, SSC5D, SBK2, ZNF579, ZNF524, FIZ1, ZNF580, ZNF581, CCDC106, U2AF2, EPN1, AC008735.2,
NLRP4, NLRP5, ZNF444, ZSCAN5B, ZSCAN5A, ZSCAN5A-AS1, AC006116.9, ZNF542P, ZNF582, ZNF582-DT, ZNF667-AS1, ZNF667, ZNF471, ZFP28, ZFP28-DT, ZNF470, ZNF470-DT, ZIM2-AS1, PEG3, ZIM2, ZIM3, DPPA3P8, ZNF264, AURKC, ZNF805,
ZNF547, TRAPPC2B, ENSG00000268133, ZNF749, VN1R107P, ZNF550, ZIK1, ZNF154, ZNF586, ZNF552, AC010326.3, ENSG00000270804, ZNF814, ZNF417, ENSG00000269476, ZNF256, ENSG00000268660, ENSG00000270837, ENSG00000288830, ZNF135, ZSCAN18, ZNF329, LOC124904784, ZNF274, LOC100419847,
ZNF544, ERVK3-1, ZSCAN22, LOC105372480, ZNF497, ENSG00000268230, ENSG00000269054, ENSG00000252211, ZNF837, RPS5, MIR4754, RNF225, ZNF584, ENSG00000232098, ZNF132, ENSG00000269473, ZNF446, AC012313.7, RNU6-1337P, SLC27A5, ZBTB45, MIR6807, CHMP2A, UBE2M, ENSG00000267858,
MZF1, RPL23AP79, ALKAL2, ENSG00000228643, ENSG00000233684, TMEM18, TMEM18-DT, AC092159.3, AC113607.1, SNTG2, SNTG2-AS1, EIPR1, TRAPPC12, ADI1, LOC124907725, AC108488.1, COLEC11, PIK3CDP1, RSAD2, CMPK2, RNF144A, GRASLND, ENSG00000236790, AC092617.1, ENSG00000236008,
ID2-AS1, KIDINS220, ENSG00000244310, ITGB1BP1, CPSF3, IAH1, ADAM17, ENSG00000271855, ENSG00000240960, ENSG00000243491, TAF1B, AC010969.2, GRHL1, ENSG00000289033, KLF11, CYS1, RN7SL66P, LOC124900530, LOC101929691, HPCAL1, ENSG00000257135, PDIA6, FLJ33534, CIMIP5, SLC66A3,
AC099344.2, LINC00570, LOC105373429, E2F6, AC012456.2, TRIB2, AC009486.2, LOC105373436, LRATD1, DDX1, AC008278.1, ENSG00000231031, MYCN, GACAT3, CYRIA, RAD51AP2, SMC6, KCNS3, AC130814.1, MATN3, ENSG00000235411, PUM2, SLC7A15P, RNA5SP86, RHOB,
ENSG00000290108, AC012065.1, AC012065.3, GDF7, LDAH, ENSG00000234189, AC012506.1, AC012506.3, ENSG00000224361, ENSG00000279526, AC009242.1, ATAD2B, UBXN2A, SF3B6, FAM228B, PFN4, ENSG00000276087, FAM228A, LOC105374328, AC008073.1, AC009228.1, ENSG00000233747, ENSG00000286829, ADCY3, SNORD14,
ENSG00000237953, DNAJC27, DNAJC27-AS1, EFR3B, ENSG00000229593, DNMT3A, ENSG00000235072, DTNB, ENSG00000217643, ASXL2, KIF3C, ENSG00000268412, RAB10, RNU6-942P, ENSG00000231655, HADHA, HADHB, SELENOI, ADGRF3, DRC1, OTOF, KCNK3, SLC35F6, ENSG00000145835, MAPRE3,
MAPRE3-AS1, TMEM214, AGBL5, AGBL5-AS1, AC013472.3, OST4, KHK, PREB, TCF23, ENSG00000236099, CAD, SLC30A3, TRIM54, MPV17, GTF3C2, GTF3C2-AS2, ZNF513, ENSG00000213453, FNDC4, ZNF512, ENSG00000259080, LOC124906143, SLC4A1AP, MRPL33, FAM133EP,
ENSG00000227938, AC074011.1, LOC100505774, PPP1CB, SPDYA, SNORD92, TOGARAM2, CLIP4, LOC101929386, YPEL5, LBH, ENSG00000235997, LCLAT1, CAPN14, RNA5SP90, EHD3, SRD5A2, LINC01946, KRT18P52, ENSG00000242272, MEMO1, DPY30, ENSG00000288937, SPAST, SLC30A6,
SLC30A6-DT, RNU6-647P, ENSG00000289727, BIRC6, ENSG00000230046, LTBP1, ENSG00000238038, ENSG00000228262, MYADML, AC079352.1, CRIM1, CRIM1-DT, STRN, HEATR5B, GPATCH11, EIF2AK2, ARL14EPP1, NDUFAF7, CEBPZ, PRKD3, PRKD3-DT, QPCT, ENSG00000285925, ENSG00000225402, RMDN2,
CYP1B1, CYP1B1-AS1, RNU6-951P, LINC02613, ENSG00000235586, SRSF7, GEMIN6, ARHGEF33, LOC375196, SOS1, MAP4K3, MAP4K3-DT, ENSG00000289003, TMEM178A, THUMPD2, AC013480.1, PKDCC, COX7A2L, LOC124900542, ENSG00000289082, ENSG00000232202, LINC01819, LINC02590, ENSG00000286796, LOC107985876,
ZFP36L2, LINC01126, PLEKHH2, ENSG00000224637, PPM1B, ENSG00000273106, ENSG00000285542, ENSG00000226972, ENSG00000274520, ENSG00000276048, LINC01833, ENSG00000274547, AC093833.1, AC009236.2, AC009236.1, SRBD1, EPAS1, LINC02583, LOC124906002, ENSG00000284608, RHOQ, ATP6V1E2, PIGF, CRIPT, TTC7A,
MCFD2, AC093732.2, AC093732.1, EPCAM, MIR559, MSH2, MSH6, PPP1R21, ENSG00000272663, STON1-GTF2A1L, STON1, GTF2A1L, FTH1P6, ENSG00000115239, GPR75, PSME4, AC008280.3, ENSG00000289065, TSPYL6, CIMIP6, ENSG00000238018, RNU7-81P, RTN4, ENSG00000227799, MTIF2,
ENSG00000233594, CFAP36, PPP4R3B-DT, PPP4R3B, VRK2, AC068193.1, FANCL, AC007250.1, ENSG00000285673, BCL11A, ENSG00000271134, ENSG00000271707, PAPOLG, RNU4-51P, PUS10, PEX13, SANBR, ENSG00000212978, DEMA1, AHSA2P, XPO1, LOC107985767, ENSG00000289855, FAM161A, ENSG00000289247,
RPL31P30, ENSG00000277498, RN7SL51P, AC093159.1, ENSG00000232144, EHBP1, EHBP1-AS1, OTX1, MDH1, WDPCP, VPS54, LOC105374768, MIR4433B, MIR4433A, ENSG00000289176, AFTPH, ENSG00000260101, LINC02579, RPS10P9, AC007880.1, LINC02576, CEP68, LINC02245, LOC124906140, ENSG00000172974,
ACTR2, ENSG00000273763, LINC03050, ENSG00000214533, MEIS1, MEIS1-AS2, ETAA1, LINC01829, C1D, PNO1, DNAAF10, PPP3R1-AS1, ENSG00000273398, CNRIP1, PROKR1, ARHGAP25, LINC01890, ANTXR1, ENSG00000229948, AAK1, GMCL1, SNRNP27, ASPRV1, PCBP1-AS1, PCBP1,
C2orf42, MIR1285-2, ENSG00000231414, PCYOX1, TIMCC, AC022201.2, ADD2, FIGLA, CD207, VAX2, ENSG00000277764, ENSG00000226186, RN7SL160P, ANKRD53, TEX261, LOC105374796, ENSG00000258881, OR7E91P, AC007878.1, DYSF, ENSG00000289327, ENSG00000289615, EXOC6B, EMX1, AC012366.1,
SFXN5, RAB11FIP5, AC010913.1, NOTO, SMYD5, CCT7, FBXO41, ALMS1, ENSG00000285068, NAT8, ALMS1P1, ENSG00000204872, TPRKB, DGUOK-AS1, TET3, AC073046.1, AC073263.1, BOLA3, BOLA3-DT, MOB1A, MTHFD2, AC073263.2, DCTN1-AS1, INO80B, INO80B-WBP1,
MOGS, AC005041.5, MRPL53, TTC31, CCDC142, LBX2, LBX2-AS1, AC005041.3, PCGF1, DQX1, AUP1, HTRA2, ENSG00000108442, SEMA4F, LINC01291, MIR8080, CTNNA2, LRRTM1, ST6GALNAC2P1, ENSG00000182814, ENSG00000186854, TMSB10, KCMF1, ENSG00000290085, ENSG00000235463,
TCF7L1, ENSG00000270532, CAPG, MAT2A, PARTICL, GGCX, VAMP8, VAMP5, TMEM150A, USP39, C2orf68, SFTPB, GNLY, RNU1-38P, ST3GAL5, ENSG00000232504, POLR1A, PTCD3, RNU6-640P, CHMP3, RNU2-63P, LOC105374852, KRCC1, RPIA, EIF2AK3,
ENSG00000290802, ENSG00000227497, ENSG00000286156, ENSG00000291142, ENSG00000237383, ENSG00000213355, CYP4F32P, ENSG00000232502, FAM95A, ENSG00000233850, AC103563.2, ENSG00000287362, MRPS5, ZNF514, ZNF2, ENSG00000289685, PROM2, KCNIP3, ENSG00000235129, TRIM43B, ENSG00000237308, TRIM64FP, ANKRD33BP1, ADRA2B, ASTL,
AC012307.1, AC021188.1, ITPRIPL1, NCAPH, LOC105373496, KANSL3, LMAN2L, MIR3127, CNNM3, ENSG00000289135, ANKRD23, SEMA4C, AC092636.1, RNA5SP101, ANKRD36, COX5B, ZAP70, ENSG00000235734, TMEM131, INPP4A, MGAT4A, YWHAQP5, LINC02611, CRACDL, ENSG00000231822,
TSGA10, AC079447.1, C2orf15, MITD1, MRPL30, REV1, AFF3, AC092667.1, LINC01104, LONRF2, ENSG00000270699, NMS, PDCL3, ENSG00000230140, RPL31, AC016738.1, BBIP1P1, TBC1D8, TBC1D8-AS1, SNORD89, AC093894.1, MAP4K4, IL1R1, SLC9A2, ENSG00000227623,
AC011593.1, LOC124908058, LINC01102, LINC01103, ENSG00000230690, LOC124900520, ENSG00000234177, POU3F3, AC018730.1, LINC01159, MRPS9, MRPS9-AS2, ROSSALIND, TGFBRAP1, NCK2, UXS1, ENSG00000230353, SULT1C2, GMCL1P2, GCC2, RANBP2, EDAR, MIR4266, SEPTIN10, SOWAHC,
ENSG00000230603, ENSG00000233307, NPHP1, MTLN, BUB1, LOC105373554, ACOXL, BCL2L11, ENSG00000223973, AC017002.6, ENSG00000230958, ANAPC1, ENSG00000278962, NDUFB4P6, ENSG00000236555, RGPD8, VINAC1P, TTL, POLR1B, ENSG00000231747, NT5DC4, CKAP2L, IL37, ENSG00000232090, IL1RN,
PSD4, PAX8-AS1, PAX8, ENSG00000234997, LINC01961, FAM138B, RPL23AP7, LINC01191, AC110769.1, DPP10, ENSG00000236255, INSIG2, ENSG00000226856, LINC01956, C1QL2, STEAP3, DBI, SCTR, TMEM177, PTPN4, EPB41L5, RALB, AC012363.2, INHBB, LINC01101,
AC073257.1, GLI2, LOC124907880, AC067960.1, TFCP2L1, RNU4ATAC, ENSG00000265451, CLASP1, NIFK-AS1, ENSG00000230993, TSN, ENSG00000286481, CNTNAP5, CNTNAP5-DT, ENSG00000213236, GYPC, ENSG00000235128, AC012508.1, AC012508.2, LOC105373604, CYP27C1, ENSG00000226789, ERCC3, AC068282.1, MIR4783,
IWS1, MYO7B, LIMS2, GPR17, RNY4P7, SAP130, ENSG00000229173, HS6ST1, LINC02572, ENSG00000286957, LINC01856, ENSG00000231147, MED15P9, CCDC74B, SMPD4, MZT2B, NOC2LP1, IMP4, PTPN18, ENSG00000232503, ARHGEF4-AS1, ARHGEF4, SMIM39, FAM168B, PLEKHB2,
ENSG00000230450, ENSG00000227817, MED15P3, ENSG00000214077, MZT2A, MIR4784, SMPD4BP, CCDC74A, LINC01087, LINC03124, CDRT15P3, AC103564.1, ENSG00000226886, NCKAP5, RAB3GAP1, R3HDM1, ZRANB3, UBXN4, LCT, MCM6, ENSG00000289974, SPOPL, ENSG00000228043, ENSG00000236440, RPS16P3,
QTMAN-AS1, QTMAN, ENSG00000273537, ENSG00000277444, ENSG00000232606, ENSG00000287115, ENSG00000229143, ORC4, MBD5, ENSG00000281469, LYPD6B, LYPD6, MMADHC, MMADHC-DT, LINC01817, RBM43, RIF1, ARL5A, STAM2, AC079790.2, ARL6IP6, PRPF40A, ENSG00000226338, RPRM, PHB1P4,
KCNJ3, ENSG00000230562, ACVR1C, UPP2, ACVR1, RNU6-436P, MTA3P1, ENSG00000213189, BAZ2B, BAZ2B-AS1, MARCHF7, AC009961.1, CD302, AC009961.4, LY75, LY75-CD302, PLA2R1, MIR4785, TANK, ENSG00000224467, PSMD14, PSMD14-DT, ENSG00000232320, IFIH1, GCA,
KCNH7, GRB14, SLC38A11, AC019197.1, GALNT3, TTC21B, SCN7A, B3GALT1, AC073050.1, STK39, LRP2, PPIG, UBR3, MYO3B-AS1, GAD1, AC007405.2, AC007405.4, AC010092.1, GORASP2, TLK1, DCAF17, METTL8, ENSG00000233934, SLC25A12, DLX1,
ENSG00000289413, DLX2, DLX2-DT, LOC105373742, ITGA6, AC078883.2, PDK1, ENSG00000225205, RAPGEF4, RAPGEF4-AS1, RPS2P18, LOC100289479, ENSG00000289296, AC016737.2, LINC01960, LINC01305, ENSG00000280414, GPR155, ENSG00000226853, AC010894.3, ENSG00000279884, CHN1, ATF2, MIR933, AC096649.1,
ATP5MC3, RPS15AP14, LNPK, HOXD13, HOXD12, HOXD10, HOXD9, HOXD4, HOXD3, ENSG00000226363, ENSG00000218175, MTX2, LINC01116, LINC01117, AC074286.1, ENSG00000226273, MIR3128, NFE2L2, AC079305.1, AGPS, AGPS-DT, OSBPL6, CHROMR, PRKRA, PJVK,
PLEKHA3, SESTD1, ENSG00000213126, MIR1258, UBE2E3, ENSG00000236153, ITGA4, ENSG00000234595, ITPRID2, ENSG00000260742, KRT18P29, DNAJC10, FRZB, ENSG00000213120, ENSG00000286152, ZNF804A, LOC105373780, ZC3H15, ITGAV, ENSG00000224063, ENSG00000226553, ENSG00000235616, GULP1, MIR3129, SLC40A1,
ANKAR, PMS1, ORMDL1, ENSG00000204253, ENSG00000213110, AKAP19, INPP1, MFSD6, AC006460.2, NAB1, GLS, STAT1, CAVIN2, ENSG00000233766, ENSG00000213946, ENSG00000235218, LINC01821, SLC39A10, LOC100420572, DNAH7, STK17B, CCDC150, ENSG00000282836, LOC124900529, GTF3C3,
ANKRD44, ANKRD44-AS1, ENSG00000225979, MOB4, BOLL, SATB2, SATB2-AS1, SEPHS1P6, TYW5, MAIP1, SPATS2L, ENSG00000287299, AOX1, BZW1, BZW1-AS1, BICD1P1, NIF3L1, PPIL3, NDUFB3, HYCC2, RNU6-1206P, ENSG00000224672, AC007272.1, CFLAR, CASP10,
CASP8, ENSG00000289698, STRADB, TRAK2, MTND5P31, RPS2P16, ALS2, FZD7, AC069148.1, ENSG00000223825, SUMO1, SNORD70, SNORD11B, RN7SL753P, ENSG00000226261, AC064836.2, RN7SL40P, BMPR2, ENSG00000289490, FAM117B, ICA1L, NBEAL1, CYP20A1, ENSG00000289294, ABI2,
AC080075.1, RAPH1, LOC729532, NRP2, ENSG00000279220, ADAM23, AC008269.1, KLF7, MIR7845, METTL21A, ENSG00000223433, CCNYL1, FZD5, CRYGC, LOC100533727, CRYGB, IDH1, IDH1-AS1, H3P9, MAP2, UNC80, KANSL1L, AC006994.2, ACADL, ERBB4,
AC093865.1, SPAG16, ENSG00000196096, ATIC, FN1, ENSG00000230695, MARCHF4, RPL37A, RPL37A-DT, IGFBP2, IGFBP5, ENSG00000233143, RNA5SP120, DIRC3, MIR6809, TNS1-AS1, TNS1, ENSG00000291236, ARPC2, GPBAR1, AAMP, MIR6513, TMBIM1, RPL19P5, CATIP,
CATIP-AS1, ENSG00000288819, CTDSP1, MIR26B, VIL1, USP37, CNOT9, RNF25, STK36, TTLL4, CYP27A1, MIR9500, WNT6, WNT10A, LINC01494, FEV, CRYBA2, MIR375, CFAP65-AS1, CFAP65, IHH, RN7SL764P, NHEJ1, CNPPD1, RETREG2,
ENSG00000290093, ZFAND2B, ABCB6, GLB1L, STK16, TUBA4A, TUBA4B, MIR153-1, PTPRN, ENSG00000232789, DNPEP-AS1, DES, GMPPA, AC053503.5, ASIC4, CHPF, TMEM198, SLC4A3, LOC124908064, LOC105373888, EPHA4, AC079834.2, PAX3, CCDC140, RNF228,
CT75, SGPP2, RNU6-619P, RPL31P17, ACSL3, AP1S3, WDFY1, ENSG00000286239, AC073052.2, RHBDD1, ENSG00000290086, COL4A4, COL4A3, AGFG1, MIR5703, SLC19A3, SCYGR8, DAW1, SPHKAP, ENSG00000203387, DNER, RNU6-1027P, SP140L, ENSG00000279964, CAB39,
ITM2C, GPR55, SPATA3, AC009407.1, PSMD1, ENSG00000237039, MIR4777, AC017104.1, ENSG00000172799, HIGD2AP1, AC017104.3, ENSG00000283312, COPS7B, NPPC, DIS3L2, ECEL1P2, ENSG00000204121, CHRNG, EIF4E2, TIGD1, MIR5001, GIGYF2, SNORC, NGEF, LOC101928881,
INPP5D, SCARNA6, DGKD, RPL17P11, ENSG00000178836, MROH2A, HJURP, ENSG00000279809, MSL3P1, AGAP1, ENSG00000228499, GBX2-AS1, GBX2, ASB18, COPS8, COPS8-DT, COL6A3, PRLH, RAB17, RAB17-DT, RAMP1, LOC124900521, UBE2F, UBE2F-SCLY, RNU6-1333P,
ESPNL, ERFE, LINC02610, AC012485.1, HES6, PER2, IFT54, ASB1, ENSG00000286160, ENSG00000224252, MIR4441, HDAC4-AS2, MIR4269, OR6B3, OTOS, LOC124906196, GPC1, RNPEPL1, CAPN10, CAPN10-DT, GPR35, KIF1A, SNED1, MTERF4, ENSG00000289253,
PASK, PPP1R7, HDLBP, SEPTIN2, ENSG00000224232, BOK, LOC105373974, RNA5SP122, ATG4B, THAP4, ING5, ENSG00000235351, AC114730.1, GAL3ST2, ENSG00000215023, NEU4, ENSG00000235151, PDCD1, ENSG00000233806, FAM240C, LINC03100, ENSG00000291147, AL034548.1, C20orf96, AL034548.2,
SOX12, TRIB3, RBCK1, TBC1D20, CSNK2A1, TCF15, SRXN1, SLC52A3, FAM110A, RPS10P5, RSPO4, PSMF1, AL110114.1, ENSG00000215388, SDCBP2, ENSG00000280162, SDCBP2-AS1, FKBP1A, ENSG00000274322, MIR6869, RNU6-917P, ENSG00000236550, LOC100289473, SIRPA, AL117335.1,
PDYN-AS1, LOC105372502, ENSG00000226644, ENSG00000286022, AL121899.4, TGM6, SNRPB, ZNF343, ENSG00000256566, TMC2, SNORD110, SNORD86, SNORD57, SNORD56, EBF4, CPXM1, ENSG00000241690, C20orf141, PTPRA, AVP, UBOX5, FASTKD5, ITPA, ENSG00000289494, SLC4A11,
AL109976.1, DNAAF9, ENSG00000288577, ATRN, GFRA4, SIGLEC1, ADISSP, SPEF1, CENPB, LINC01730, ENSG00000274949, AP5S1, PANK2, ENSG00000229539, ENSG00000226608, AL139350.1, PRNP, PRND, AL133396.2, SLC23A2, RPS21P7, AL121890.3, AL121890.2, PCNA, CDS2,
AL121757.2, LINC00658, LOC124904863, RPS18P1, GPCPD1, CHGB, TRMT6, MCM8, ENSG00000286235, RN7SL498P, AL035461.2, FERMT1, SYNCRIPP1, ENSG00000215586, ENSG00000182621, LAMP5, LAMP5-AS1, PAK5, ANKEF1, AL354824.1, SNAP25, LOC128706665, MKKS, AL050403.2, AL158042.1,
BTBD3, TASP1, ENSG00000273998, PCSK2, AL359511.3, OVOL2, KAT14, PET117, ZNF133, SMIM26, ENSG00000284776, RIN2, AL121761.1, NAA20, AL049648.1, ENSG00000280229, LINC00237, ENSG00000226875, ENSG00000278041, ENSG00000289590, ENSG00000289431, ENSG00000225170, KRT18P3, SSTR4, CD93,
RNA5SP478, GZF1, CST11, AL096677.2, CST9L, AL121894.2, CST2, CST5, APMAP, AL035661.2, ENTPD6, ABHD12, GINS1, NINL, NANP, ENSG00000227195, MIR663A, FRG1CP, ENSG00000291100, ENSG00000282870, DUX4L34, ENSG00000282995, LOC110467522, RNA5SP532, DUX4L37,
AL121762.1, LOC107985433, FAM242A, FRG1BP, ENSG00000238151, LOC110467523, ENSG00000290901, RNA5SP528, ENSG00000215546, CDK5RAP3P1, ENSG00000212717, DEFB123, REM1, DEFB124, LINC00028, HM13, AL110115.1, MCTS2, HM13-IT1, RNU6-384P, AL110115.2, ID1, ENSG00000289875, COX4I2, TPX2,
ENSG00000289492, ATP5MFP7, DUSP15, PDRG1, CCM2L, ENSG00000226239, HCK, RNA5SP482, TSPY26P, POFUT1, PLAGL2, KIF3B, ENSG00000287850, NOL4L-AS1, C20orf203, ENSG00000175730, COMMD7, ENSG00000285382, MAPRE1, CDK5RAP1, ENSG00000288878, SNTA1, C20orf144, ACTL10, ZNF341,
LOC124904890, ENSG00000214200, ENSG00000228958, AL356299.2, AHCY, DYNLRB1, PIGU, GGT7, ACSS2, GSS, EDEM2, MMP24, MMP24OS, ENSG00000235214, EIF6, UQCC1, GDF5, CEP250, ERGIC3, ENSG00000224497, RNU6-759P, ENSG00000272897, RBM39, ENSG00000289872, PHF20,
RNU6-937P, SCAND1, AL035420.1, NORAD, AL035420.3, ENSG00000231470, ENSG00000232406, AAR2, DLGAP4, MYL9, RAB5IF, ENSG00000289373, NDRG3, MTCL2, RN7SL156P, SAMHD1, RBL1, AL136172.1, RPN2, SRC, AL109614.1, AL031651.2, BPI, AL391095.1, SNORA71C,
RALGAPB, ARHGAP40, SLC32A1, PPP1R16B, SACK1D, DHX35, ENSG00000261431, AL023803.3, MAFB, TOP1, ZHX3, CHD6, SRSF6, ENSG00000288000, IFT52, Z98752.4, TOX2, RN7SL443P, OSER1, OSER1-DT, FITM2, TTPAL, PKIG, ADA, ENSG00000283440,
KCNK15, LINC01260, AL118522.1, PABPC1L, TOMM34, STK4, STK4-DT, ENSG00000283142, LOC101929863, ENSG00000233352, SDC4, PIGT, RNU6ATAC38P, UBE2C, TNNC2, SNX21, ACOT8, ZSWIM3, CTSA, NEURL2, PCIF1, AL162458.1, ZNF335, SLC35H1, LOC124904917,
ELMO2, OCSTAMP, SLC2A10, EYA2, LOC101927377, ENSG00000289329, ZMYND8, ENSG00000289848, RNU6-497P, AL354813.1, SULF2, ENSG00000234967, ENSG00000237423, SNAP23P1, CSE1L, CSE1L-DT, DDX27, ZFAS1, KCNB1, PTGIS, B4GALT5, RN7SL197P, SLC9A8, GLYR1P1, KRT18P4,
UBE2V1, LINC01273, CEBPB, CEBPB-AS1, LINC01270, PTPN1, RIPOR3-AS1, RIPOR3, PARD6B, ADNP, ADNP-AS1, NFATC2, ATP9A, TSHZ2, ENSG00000231703, ENSG00000259723, ZNF217, PFDN4, MIMS2, RTF2, TFAP2C, RNU6-929P, BMP7, LOC112268270, SPO11,
RBM38, ENSG00000218018, AL109955.2, CTCFL, ANKRD60, AL139349.1, GNAS, NELFCD, ENSG00000285091, AL389889.1, PHACTR3, SYCP2, FAM217B, PPP1R3D, CDH4, LSM14B, ENSG00000289236, ENSG00000130703, RPS21, CABLES2, AL499627.2, BX640514.1, ENSG00000277496, LINC00659, MRGBP,
ENSG00000236527, DIDO1, GID8, ENSG00000225978, HAR1B, MIR124-3, YTHDF1, BIRC7, ENSG00000226390, EEF1A2, PPDPF, AL121829.2, FNDC11, GMEB2, RTEL1, ARFRP1, ZGPAT, ENSG00000273154, SLC2A4RG, ENSG00000229299, ZBTB46, TPD52L2, ENSG00000268858, ENSG00000290226, RNU1-134P,
MIR647, MIR1914, UCKL1, PRPF6, C20orf204, AL355803.1, MIR6813, OPRL1, RGS19, MYT1, IQSEC3P3, ENSG00000279579, ENSG00000270533, CR382287.2, AP003900.1, ENSG00000278106, TPTE, ANKRD20A11P, RNA5SP488, ENSG00000277572, HSPA13, USP25, MIR99AHG, CHODL, NCAM2,
AP000477.2, MRPL39, JAM2, ENSG00000287109, APP, APP-DT, CYYR1, USP16, AF129075.2, CCT8, MAP3K7CL, LINC00189, AP000240.1, ENSG00000174680, GRIK1, ENSG00000250973, KRTAP19-1, KRTAP19-3, KRTAP6-2, TIAM1, TIAM1-AS1, SCAF4, HUNK, MIS18A-AS1, MIS18A,
URB1, ENSG00000256073, EVA1C, CFAP298, CFAP298-TCP10L, SYNJ1, PAXBP1-AS1, PAXBP1, EPCIP-AS1, OLIG1, AP000282.1, IFNAR2, IFNAR2-IL10RB, IFNAR1, ENSG00000289238, IFNGR2, ENSG00000289939, TMEM50B, RPS5P3, DNAJC28, ENSG00000237945, ENSG00000249209, ENSG00000288711, ENSG00000159216, LINC01436,
SETD4, ENSG00000236677, DOP1B, MORC3, AP000692.2, CHAF1B, CLDN14-AS1, ENSG00000289221, CLDN14, SIM2, ENSG00000237646, ENSG00000215734, AP001432.1, VPS26C, AP001412.1, KCNJ6, DSCR4, DSCR8, ERG, ETS2, ENSG00000205622, LINC01700, ENSG00000235888, RPL23AP12, ENSG00000232608,
ENSG00000238141, HMGN1, GET1-SH3BGR, MIR6508, LINC00323, BACE2, MIR3197, FAM3B, ENSG00000227702, AP001619.2, AP001619.1, C2CD2, ZBTB21, ZNF295-AS1, ENSG00000289322, UMODL1, UMODL1-AS1, TFF3, TFF2, UBASH3A, LINC01671, LINC01668, WDR4, ERVH48-1, LINC01679,
AP001046.1, HSF2BP, RRP1B, CSTB, TMEM97P1, AGPAT3, ENSG00000289546, TRAPPC10, ENSG00000213440, DNMT3L, PFKL, TRPM2, ENSG00000228709, TSPEAR-AS1, ENSG00000182912, KRTAP10-6, KRTAP10-9, ENSG00000289144, PTTG1IP, ENSG00000289009, ITGB2, ITGB2-AS1, AL844908.1, SSR4P1, LINC00334,
BX322557.2, COL18A1-AS2, MIR6815, LINC01694, AL133493.2, AL133492.1, AJ011931.2, PCBP3, LOC101928796, ENSG00000289224, AP001476.3, PSMA6P3, FTCD, SPATC1L, LSS, MCM3AP-AS1, AP001469.2, AP001469.3, MCM3AP, YBEY, C21orf58, PCNT, RPL18AP2, DIP2A, ENSG00000289421,
FRG1FP, CU104787.1, ENSG00000283023, ENSG00000231565, ENSG00000225293, ENSG00000226160, ENSG00000229658, ENSG00000239435, CCT8L2, AP000547.4, ENSG00000240122, AP000547.3, TPTEP1, ENSG00000273244, LINC01665, HSFY1P1, ENSG00000290931, AC006946.2, HDHD5, HDHD5-AS1, ENSG00000229492, SLC25A18, AC007666.2, LOC101929372, BCL2L13,
ATP6V1E1, BID, AC016026.2, ENSG00000093100, AC016027.3, MICAL3, ARL2BPP10, USP18, PI4KAP1, DGCR5, ENSG00000270393, FAM246C, DGCR11, ENSG00000237347, AC004461.2, ENSG00000231086, ESS2, GSC2, CLTCL1, RPL34P35, ENSG00000251940, KRT18P62, ENSG00000287146, AC000068.2, UFD1,
CDC45, ENSG00000281548, ENSG00000230485, AC000067.1, TBX1, ENSG00000289946, DGCR8, PRODHLP, AC007663.4, AC007731.5, ZNF74, ENSG00000277971, ENSG00000215493, RNY1P9, RN7SL812P, KRT18P5, AC007731.3, SLC9A3P2, ENSG00000229107, ENSG00000235062, TMEM191A, SERPIND1, ENSG00000285314, P2RX6, ENSG00000284130,
TUBA3GP, ENSG00000133475, ENSG00000229266, ENSG00000290983, LOC124905172, HIC2, YDJC, PPIL2, RNA5SP493, ENSG00000289564, TOP3B, IGLVI-70, IGLV4-69, ENSG00000253794, PRAMENP, IGLVV-66, ENSG00000275361, IGLV4-60, ENSG00000224465, ENSG00000254308, IGLVV-58, IGLV6-57, IGLV10-54, IGLVIV-53, LOC100533679,
VPREB1, AC245060.5, IGLV1-51, IGLV1-50, IGLV9-49, IGLV1-47, ENSG00000232603, IGLV5-45, IGLV1-44, IGLVI-42, IGLVVII-41-1, IGLV1-41, IGLV1-40, IGLV1-36, ZNF280B, IGLV2-33, ENSG00000253329, AC244250.4, GGTLC2, ENSG00000183169, ENSG00000290990, IGLV2-28, IGLV3-27, IGLV3-25, AC244250.1,
IGLV3-21, IGLV2-14, ENSG00000288861, ENSG00000253590, ENSG00000275772, IGLV2-11, ENSG00000274381, ENSG00000211673, ENSG00000211674, IGLC1, IGLC2, IGLJ4, IGLC4, RPS10P30, ZDHHC8BP, ENSG00000227755, ZNF70, CHCHD10, DERL3, SLC2A11, AP000350.5, ENSG00000225282, GSTT4, CABIN1, GGT5,
ENSG00000215464, ADORA2A, BCRP3, ENSG00000284233, ENSG00000237601, KIAA1671, KIAA1671-AS1, CRYBB2P1, AL008721.2, GRK3, GRK3-AS1, AL022329.2, ASPHD2, HPS4, SRRD, TFIP11, TFIP11-DT, MIR548J, TPST2, CCDC117, XBP1, ZNRF3-AS1, ENSG00000290778, AP1B1, NIPSNAP1,
MTMR3, HORMAD2, HORMAD2-AS1, LIF, LIF-AS2, ENSG00000279699, MTFP1, ENSG00000230137, SEC14L4, GAL3ST1, PES1, TCN2, SLC35E4, MIR3200, MORC2-AS1, MORC2, TUG1, AC005005.4, SMTN, SELENOM, PLA2G3, LIMK2, PIK3IP1, ENSG00000228839, PATZ1,
ENSG00000213888, DRG1, SFI1, ENSG00000233733, PRR14L, YWHAH-AS1, ENSG00000230866, C22orf42, RTCB, FBXO7, LARGE1, Z82244.1, MCM5, RASD2, APOL1, MYH9-DT, TXN2, FOXRED2, EIF3D, AL022313.4, IFT27, CSF2RB, MPST, TST, C1QTNF6,
RAC2, ELFN2, MFNG, CARD10, CDC42EP1, LGALS2, SH3BP1, ENSG00000285304, RN7SL385P, H1-0, ANKRD54, MIR658, AL031587.3, AL031587.2, AL022322.1, PLA2G6, MAFF, TMEM184B, TPTEP2-CSNK1E, ENSG00000228620, KCNJ4, KDELR3, DDX17, ENSG00000228274, AL021707.6,
DNAL4, CBX6, ENSG00000284554, APOBEC3D, APOBEC3F, LOC107985563, APOBEC3H, ENSG00000279833, AL031590.1, LOC124905119, RPL3, SNORD43, TAB1, MGAT3, ATF4, RPS19BP1, ENSG00000235647, TMA7B, ENSG00000261202, ENSG00000272834, SLC25A17, ST13, XPNPEP3, RBX1, RPS9P2

Transcription factor: WT1 (WT1 transcription factor)
